Organism: Homo sapiens
Source: MSigDB 2026.2.Hs, KEGG MEDICUS pathways

Members (27):
- FN1 (fibronectin 1)
- TNXB (tenascin XB)
- FLNB (filamin B)
- FERMT1 (FERM domain containing kindlin 1)
- VCL (vinculin)
- ACTN1 (actinin alpha 1)
- ITGAV (integrin subunit alpha V)
- TNC (tenascin C)
- PARVG (parvin gamma)
- FERMT2 (FERM domain containing kindlin 2)
- TLN2 (talin 2)
- TNR (tenascin R)
- TLN1 (talin 1)
- FERMT3 (FERM domain containing kindlin 3)
- TGFB1 (transforming growth factor beta 1)
- ACTN4 (actinin alpha 4)
- PTK2 (protein tyrosine kinase 2)
- SRC (SRC proto-oncogene, non-receptor tyrosine kinase)
- TNN (tenascin N)
- PARVB (parvin beta)
- LIMS2 (LIM zinc finger domain containing 2)
- LIMS1 (LIM zinc finger domain containing 1)
- PXN (paxillin)
- ITGB6 (integrin subunit beta 6)
- DSPP (dentin sialophosphoprotein)
- PARVA (parvin alpha)
- FLNA (filamin A)

Gene list: KEGG_MEDICUS_REFERENCE_INTEGRIN_ALPHAVBETA6_SIGNALING
Pathway Definition from KEGG: (FN1,TN,DSP,LAP) -> ITGAV+ITGB6 -> (Adaptor,FAK,Src). Integrin alphaVbeta6 signaling. Pathway ID: N01985. Pathway type: Reference. Pathway class: nt06548 Integrin signaling.
Exact source: N01985
